Organism: Homo sapiens
Source: Enrichr library PFOCR Pathways 2023
Set type: genes read from a pathway figure of a published paper
Resource: https://pfocr.wikipathways.org/

Genes (17):
- BAMBI (BMP and activin membrane bound inhibitor)
- DAXX (death domain associated protein)
- E2F4 (E2F transcription factor 4)
- IFNG (interferon gamma)
- RBX1 (ring-box 1)
- RBX1-PS
- SKP1 (S-phase kinase associated protein 1)
- SMAD2 (SMAD family member 2)
- SMAD3 (SMAD family member 3)
- SMAD4 (SMAD family member 4)
- SMAD6 (SMAD family member 6)
- SMAD7 (SMAD family member 7)
- SMURF1 (SMAD specific E3 ubiquitin protein ligase 1)
- SMURF2 (SMAD specific E3 ubiquitin protein ligase 2)
- SP1 (Sp1 transcription factor)
- TGFBR1 (transforming growth factor beta receptor 1)
- TNF (tumor necrosis factor)

Set: PMC5337806 F5
Study: PMC5337806
